triterpenoid biosynthetic process
Arabidopsis thaliana, Gene Ontology annotations

The chemical reactions and pathways resulting in the formation of triterpenoid compounds, terpenoids with six isoprene units.

Identifier: GO:0016104
Synonyms: triterpenoid anabolism; triterpenoid biosynthesis; triterpenoid formation; triterpenoid synthesis
Parent terms: is a triterpenoid metabolic process; is a terpenoid biosynthetic process
Child terms with annotated genes: tricyclic triterpenoid biosynthetic process (2); tetracyclic triterpenoid biosynthetic process (2); pentacyclic triterpenoid biosynthetic process (1)
Aspect: biological process
Evidence codes: IBA biological aspect of ancestor; IDA direct assay; IEA electronic annotation; IMP mutant phenotype

Genes annotated directly (7):
- HMG2 (3-hydroxy-3-methylglutaryl-CoA reductase 2): acts upstream of or within, IMP PMID:17917299
- LUP2 (lupeol synthase 2): acts upstream of or within, IDA PMID:11247608 | involved in, IEA; IBA
- MRN1 (marneral synthase): acts upstream of or within, IDA PMID:16425307 | involved in, IEA; IBA
- AT1G78480 (Prenyltransferase family protein): involved in, IEA
- PEN1 (pentacyclic triterpene synthase 1): involved in, IDA PMID:17474751; IEA; IBA
- CAS1 (cycloartenol synthase 1): involved in, IEA
- LAS1 (lanosterol synthase 1): involved in, IEA

Genes annotated directly: involved in, IEA; IBA (9):
BAS AT1G78500 BARS1 PEN3 THAS1 CAMS1 LUP1 AT3G29255 LUP5
